NFATC1 (nuclear factor of activated T cells 1)
Homo sapiens, ChEA3, GTEx co-expression library

Content: the 300 genes whose expression follows the factor's most closely across GTEx samples

Co-expressed genes (300):
PPP3CC, MIF4GD, PLEKHF1, TRIM52-AS1, MAP3K13, FHL3, SGCA, PHTF2, NFATC3, CDKAL1, DNASE1L1, CUTC, RAD23A, ADSL, USP39, EHBP1L1, MYOZ1, FLII, ZNF592, CACNG6, PRKCQ, FYCO1, NEDD1, PDLIM3, PCBP1,
RASA4, RAPSN, TXLNB, RASA4B, JSRP1, POLR3GL, TMOD4, PHF20, ASB16, LRP11, DUSP13B, OPTN, USP13, MEF2D, ASB2, KLHL41, PYGM, ANKRD23, CKM, CTDNEP1, ADSS1, STAC3, UACA, MCPH1, CAV3,
TRDN, PGPEP1L, DDX59, KCNA7, KIF3B, SMTNL1, CACNA1S, LBX1, C10orf71, DUSP29, SLN, TPM3, CHRNA10, LMOD3, DEDD, AMPD1, WHAMM, ART1, ENO3, MYPN, ABCB7, MYBPC1, ZNF865, YBX3, RNF123,
TMEM11, HACD3, RCSD1, PDCD6, PROB1, CACNG1, GYG1, SH3BGR, CUL4A, METTL22, HOXC-AS1, SMG1P3, TNNI1, NAF1, PRECSIT, ALKBH1, RPL3L, ZHX2, WDR70, RBM24, FEM1A, PNRC1, ASB10, TRIM72, TNNT1,
DCAF6, ADPRH, PTGES3L, PARVB, TNNI2, KPNA1, RYR1, MYOT, TFEB, ALPK3, NEU3, IDI2, CNBP, HSPB2, CLTCL1, CASQ1, MYO18B, MBNL1, AGO2, LINC01372, RPUSD4, RAF1, SCN4A, KLHL40, TRIM54,
ARAF, UTP11, CAND2, TTN, POPDC3, NSMCE2, HJV, SLC36A2, PHKG1, CHCHD3, DMD, MYL1, PSMC1, POPDC1-AS1, YIPF7, TNNC2, CLTA, TNNT3, MYL11, KPNA4, GATD1, KLHL30, C19orf47, NRAP, UBE2D1,
ITIH6, PDE4D, YWHAQ, NFATC2, TMEM38A, RAB12, UCP3, SMTNL2, SSH2, LIMS1, GMPR, FHL1, AAMDC, MYOZ3, DNAJC5, SAMD12, ASB12, TPD52, CMYA5, SSPN, RARA, LRRC2, BRF2, KANSL2, ACOT9,
SYPL2, ART3, NFE2L1, COX6A1, EIF2B3, DNAJB6, ASB8, ARID5B, TAF12-DT, KLHL34, ZCCHC2, ACTA1, FOXJ2, TEAD4, EEPD1, APOBEC2, CAVIN4, CLIC5, CYREN, JPH1, MYLK2, PGM1, BACH2, SRPK3, MAF1,
VGLL2, TMEM14A, RGS9BP, HOXC9, SH2B2, CAPN3, ATP1B4, CLCN1, MAFA, KLHL38, LINC02308, GYS1, RP9, MAP3K20-AS1, ZNF383, OBSCN, TMEM38B, LRRC30, KBTBD13, HSPB6, SLC19A2, PPDPFL, RBM15, TBX15, PSMA7,
FILIP1, CYB5R1, FYTTD1, CEP15, PATL1, CHMP6, TBX1, MNAT1, MAPK12, KLHL33, MYBPC2, INTS12, CEP170B, TRIM2, NEB, SMNDC1, PACSIN3, ARRDC2, EGLN1, TMLHE, RPS6KA3, PRXL2C, SH3GLB1, SYNC, SIX1,
EEFSEC, ANKRD39, ATP2A1, KBTBD2, CDC42BPB, PXN, HAT1, LSM10, PRKAR2A, SLCO5A1, CLCN3, MYF6, NT5C1A, AIMP2, MIR1-1HG, COPZ2, ARF3, USP38, ATF1, PRKAA2, MYO6, SPIRE2, MACROD1, UBE2G1, LINC02541,
TWF2, CDK11B, GPN3, EYA4, ASB14, TMEM140, ZNF106, MYF5, MTLN, CDNF, GTPBP8, PLCD4, PLAA, MAP7, FXR1, LGR5, MLIP, RAPGEF1, SHROOM2, BEX3, USP25, KPNA3, SMG1P5, ARL6IP1, TRAPPC2B
